# RP11-166N17.1

Organism: Homo sapiens
Source: miEAA, NPInter mature

microRNAs (2):
- hsa-miR-338-3p
- hsa-miR-376c-3p
